positive regulation of transcription regulatory region DNA binding (GO:2000679)
Danio rerio, FishEnrichr library GO Biological Process GeneRIF Predicted zscore

Set type: genes predicted for the term from their co-expression with genes already linked to it

Genes (85):
- ackr3b (atypical chemokine receptor 3b)
- ajuba (ajuba LIM protein)
- akt2 (AKT serine/threonine kinase 2)
- alcamb (activated leukocyte cell adhesion molecule b)
- amotl2a (angiomotin like 2a)
- aplnra (apelin receptor a)
- arf1 (ARF GTPase 1)
- boc (BOC cell adhesion associated, oncogene regulated)
- carm1 (coactivator associated arginine methyltransferase 1)
- cdh2 (cadherin 2, type 1, N-cadherin (neuronal))
- cdk1 (cyclin dependent kinase 1)
- cdkn1ca (cyclin dependent kinase inhibitor 1Ca)
- cdon (cell adhesion associated, oncogene regulated)
- col18a1a (collagen type XVIII alpha 1 chain a)
- col4a5 (collagen type IV alpha 5 chain)
- col4a6 (collagen, type IV, alpha 6)
- crabp2a (cellular retinoic acid binding protein 2, a)
- crabp2b (cellular retinoic acid binding protein 2, b)
- dcaf7 (ddb1 and cul4 associated factor 7)
- dla (deltaA)
- dld (deltaD)
- dlx2a (distal-less homeobox 2a)
- dlx3b (distal-less homeobox 3b)
- elavl1a (ELAV like RNA binding protein 1a)
- ephb4b (eph receptor B4b)
- etv4 (ETS variant transcription factor 4)
- ewsr1a (EWS RNA binding protein 1a)
- fbl (fibrillarin rRNA 2'-O-methyltransferase)
- fezf2 (FEZ family zinc finger 2)
- foxd3 (forkhead box D3)
- frem1b (Fras1 related extracellular matrix 1b)
- fzd7a (frizzled class receptor 7a)
- gar1 (GAR1 ribonucleoprotein)
- gbx2 (gastrulation brain homeobox 2)
- gli2a (GLI family zinc finger 2a)
- gli2b (GLI family zinc finger 2b)
- gpc4 (glypican 4)
- greb1 (growth regulating estrogen receptor binding 1)
- her8a (hairy-related 8a)
- hes1 (hes family bHLH transcription factor 1)
- hmcn2 (hemicentin 2)
- hoxd4a (homeobox D4a)
- id1 (inhibitor of DNA binding 1, HLH protein)
- igf2bp1 (insulin like growth factor 2 mRNA binding protein 1)
- isl2a (ISL LIM homeobox 2a)
- jam3b (junctional adhesion molecule 3b)
- lama1 (laminin subunit alpha 1)
- lamb1a (laminin subunit beta 1a)
- mdka (midkine a)
- meis3 (myeloid ecotropic viral integration site 3)
- mmp15b (matrix metallopeptidase 15b)
- naca (nascent polypeptide associated complex subunit alpha)
- net1 (neuroepithelial cell transforming 1)
- nog1 (noggin 1)
- paics (phosphoribosylaminoimidazole carboxylase, phosphoribosylaminoimidazole succinocarboxamide synthetase)
- pard6gb (par-6 family cell polarity regulator gamma b)
- pcdh18b (protocadherin 18b)
- pcna (proliferating cell nuclear antigen)
- pdgfra (platelet-derived growth factor receptor, alpha polypeptide)
- pes1 (pescadillo ribosomal biogenesis factor 1)
- plod1a (procollagen-lysine, 2-oxoglutarate 5-dioxygenase 1a)
- qkia (QKI, KH domain containing, RNA binding a)
- rpl36 (ribosomal protein L36)
- ryk (receptor like tyrosine kinase)
- sae1 (SUMO1 activating enzyme subunit 1)
- sec31a (SEC31 homolog A, COPII coat complex component)
- selenoh (selenoprotein H)
- selenon (selenoprotein N)
- six3b (SIX homeobox 3b)
- smarca4a (SWI/SNF related BAF chromatin remodeling complex subunit ATPase 4a)
- smo (smoothened, frizzled class receptor)
- sox10 (SRY-box transcription factor 10)
- sox11a (SRY-box transcription factor 11a)
- sox2 (SRY-box transcription factor 2)
- sox5 (SRY-box transcription factor 5)
- sox9a (SRY-box transcription factor 9a)
- tbx2b (T-box transcription factor 2b)
- tfap2a (transcription factor AP-2 alpha)
- vangl2 (VANGL planar cell polarity protein 2)
- wls (Wnt ligand secretion mediator)
- wnt5b (wingless-type MMTV integration site family, member 5b)
- yap1 (Yes1 associated transcriptional regulator)
- ybx1 (Y box binding protein 1)
- zbtb16a (zinc finger and BTB domain containing 16a)
- zeb1b (zinc finger E-box binding homeobox 1b)
